# inflammatory and toxic neuropathy

Organism: Drosophila melanogaster
Source: Alliance of Genome Resources disease annotations
Evidence codes: IEA electronic annotation

A neuropathy that is caused by drug ingestion, drug or chemical abuse, or industrial chemical exposure from the workplace or the environment.

Associated genes (1):
- 5-HT2B (5-hydroxytryptamine (serotonin) receptor 2B): implicated via orthology, IEA based on Htr2a (Rno)

Further genes annotated to more specific terms (2):
InR, mei-9

Identifier: DOID:2537
Parent terms: is a neuropathy
Child terms with annotated genes: alcoholic neuropathy (1); polyneuropathy due to drug (1)
